Organism: Rattus norvegicus
Source: Reactome, Enrichment Map gene sets
Note: members projected from human orthologs

Genes (4):
Casp8, Fadd, Fas, Faslg

Pathway: FasL  CD95L signaling
Identifier: 10183859
